Organism: Macaca mulatta
Source: Gene Ontology annotations
Aspect: biological process
Evidence codes: IEA electronic annotation

Genes annotated directly: involved in, IEA (4):
FKBP1B GJD3 RNLS SRI

GO term: negative regulation of heart rate
Any process that stops, prevents or reduces the frequency or rate of heart contraction.
Identifier: GO:0010459
Parent terms: is a regulation of heart rate; is a negative regulation of heart contraction
